TG(24:1(15Z)/20:3n6/20:2n6)
Homo sapiens, Harmonizome dataset HMDB Metabolites of Enzymes

Link: http://www.hmdb.ca/metabolites/HMDB52208
Set type: metabolite
Association: protein-metabolite associations by manual literature curation
Measurement: association by literature curation

Genes (34):
- APOA1 (apolipoprotein A1)
- APOA4 (apolipoprotein A4)
- APOA5 (apolipoprotein A5)
- APOB (apolipoprotein B)
- APOC3 (apolipoprotein C3)
- APOE (apolipoprotein E)
- CD36 (CD36 molecule (CD36 blood group))
- CEL (carboxyl ester lipase)
- CES1 (carboxylesterase 1)
- CETP (cholesteryl ester transfer protein)
- CPT1A (carnitine palmitoyltransferase 1A)
- CPT1B (carnitine palmitoyltransferase 1B)
- CPT2 (carnitine palmitoyltransferase 2)
- DGAT1 (diacylglycerol O-acyltransferase 1)
- DGAT2 (diacylglycerol O-acyltransferase 2)
- LIPA (lipase A, lysosomal acid type)
- LIPC (lipase C, hepatic type)
- LIPE (lipase E, hormone sensitive type)
- LIPF (lipase F, gastric type)
- LIPG (lipase G, endothelial type)
- LPL (lipoprotein lipase)
- MGLL (monoglyceride lipase)
- MOGAT1 (monoacylglycerol O-acyltransferase 1)
- MOGAT2 (monoacylglycerol O-acyltransferase 2)
- MOGAT3 (monoacylglycerol O-acyltransferase 3)
- MTTP (microsomal triglyceride transfer protein)
- P4HB (prolyl 4-hydroxylase subunit beta)
- PLB1 (phospholipase B1)
- PNLIP (pancreatic lipase)
- PNLIPRP1 (pancreatic lipase related protein 1)
- PNLIPRP2 (pancreatic lipase related protein 2 (gene/pseudogene))
- PNPLA3 (patatin like domain 3, 1-acylglycerol-3-phosphate O-acyltransferase)
- PNPLA4 (patatin like domain 4, phospholipase and triacylglycerol lipase)
- SLC27A1 (solute carrier family 27 member 1)
